Organism: Homo sapiens
Source: miEAA, GO Annotations indirect mature

microRNAs (167):
hsa-miR-20a-5p, hsa-miR-6819-5p, hsa-miR-548m, hsa-miR-507, hsa-miR-6742-5p, hsa-miR-3192-5p, hsa-miR-6881-5p, hsa-miR-6886-5p, hsa-miR-4283, hsa-miR-4635, hsa-miR-130a-3p, hsa-miR-148b-3p, hsa-miR-6859-5p, hsa-miR-6785-5p, hsa-miR-9500, hsa-miR-342-5p, hsa-miR-4446-5p, hsa-miR-623, hsa-miR-1-5p, hsa-miR-4728-5p, hsa-miR-519b-3p, hsa-miR-2114-5p, hsa-miR-3609, hsa-miR-4728-3p, hsa-miR-4646-5p,
hsa-miR-152-3p, hsa-miR-625-5p, hsa-miR-20b-5p, hsa-miR-4735-3p, hsa-miR-4314, hsa-miR-6888-3p, hsa-miR-129-5p, hsa-miR-6127, hsa-miR-3666, hsa-miR-301b-3p, hsa-miR-4525, hsa-miR-4447, hsa-miR-4472, hsa-miR-664a-3p, hsa-miR-122-5p, hsa-miR-548n, hsa-miR-6083, hsa-miR-5584-5p, hsa-miR-6501-5p, hsa-miR-4693-3p, hsa-miR-5590-3p, hsa-miR-6825-5p, hsa-miR-6750-3p, hsa-miR-504-3p, hsa-miR-106a-3p,
hsa-miR-3650, hsa-miR-4510, hsa-miR-423-5p, hsa-miR-619-5p, hsa-miR-376c-3p, hsa-miR-6504-3p, hsa-miR-143-5p, hsa-miR-204-3p, hsa-miR-6857-5p, hsa-miR-130b-3p, hsa-miR-149-3p, hsa-miR-519c-3p, hsa-miR-1275, hsa-miR-6780b-3p, hsa-miR-4745-5p, hsa-miR-27a-3p, hsa-miR-557, hsa-miR-4663, hsa-miR-1296-3p, hsa-miR-450a-2-3p, hsa-miR-5003-3p, hsa-miR-6129, hsa-miR-93-5p, hsa-miR-4437, hsa-miR-520f-3p,
hsa-miR-8077, hsa-miR-106b-5p, hsa-miR-7160-5p, hsa-miR-195-3p, hsa-miR-744-5p, hsa-miR-3135b, hsa-miR-18b-5p, hsa-miR-3126-5p, hsa-miR-106a-5p, hsa-miR-4723-5p, hsa-miR-3150a-3p, hsa-miR-148a-3p, hsa-miR-6888-5p, hsa-miR-6812-5p, hsa-miR-3916, hsa-miR-19a-3p, hsa-miR-454-3p, hsa-miR-3120-5p, hsa-miR-142-5p, hsa-miR-6750-5p, hsa-miR-6747-5p, hsa-miR-6756-5p, hsa-miR-4450, hsa-miR-5698, hsa-miR-6822-5p,
hsa-miR-135a-3p, hsa-miR-4694-3p, hsa-miR-153-3p, hsa-miR-6883-5p, hsa-miR-6766-5p, hsa-miR-5088-5p, hsa-miR-6875-5p, hsa-miR-7111-5p, hsa-miR-4430, hsa-miR-4423-5p, hsa-miR-302c-3p, hsa-miR-485-3p, hsa-miR-5586-3p, hsa-miR-4772-5p, hsa-miR-6737-5p, hsa-miR-335-3p, hsa-miR-6813-5p, hsa-miR-128-3p, hsa-miR-24-3p, hsa-miR-3662, hsa-miR-5010-5p, hsa-miR-3189-3p, hsa-miR-6130, hsa-miR-519a-3p, hsa-miR-4796-3p,
hsa-miR-92a-2-5p, hsa-miR-340-5p, hsa-miR-1267, hsa-miR-4795-5p, hsa-miR-526b-5p, hsa-miR-526b-3p, hsa-miR-4780, hsa-miR-3125, hsa-miR-608, hsa-miR-4664-5p, hsa-miR-3680-3p, hsa-miR-548ah-5p, hsa-miR-3184-5p, hsa-miR-6834-5p, hsa-miR-301a-3p, hsa-miR-6763-5p, hsa-miR-4651, hsa-miR-6133, hsa-miR-4665-5p, hsa-miR-519d-3p, hsa-miR-1231, hsa-miR-367-5p, hsa-miR-6506-5p, hsa-miR-4481, hsa-miR-3652,
hsa-miR-6499-3p, hsa-miR-8080, hsa-miR-101-3p, hsa-miR-448, hsa-miR-6085, hsa-miR-744-3p, hsa-miR-18a-5p, hsa-miR-6870-5p, hsa-miR-539-3p, hsa-miR-4282, hsa-miR-4295, hsa-miR-450b-5p, hsa-miR-6810-5p, hsa-miR-124-3p, hsa-miR-16-2-3p, hsa-miR-2110, hsa-miR-17-5p

microRNA set: histone H3S10 kinase activity (GO:0035175)
